# acute lymphatic leukemia

Organism: Homo sapiens
Source: Harmonizome dataset GWASdb SNP-Phenotype Associations
Set type: phenotype
Association: gene-phenotype associations by manual GWAS curation
Measurement: genetic association by data aggregation from genome-wide association and other genetic association studies

Genes (384):
ARID5B, IKZF1, SLCO1B1, CEBPE, DDC, GATA3, SLC7A8, PIP4K2A, GRB10, PYGL, TP63, CDKN2A, CDKN2B-AS1, MAP1LC3B2, ST8SIA6, GLIS3, GRIA1, ZNF230, SP4, PTPRJ, SLCO3A1, SLCO1A2, VAV1, NCOA3, TBXAS1,
RYR2, NTMT2, DGKB, ELMO1, KCNE4, ST6GALNAC3, SLC6A17, RBFOX1, MAGI2, PDE4B, RIT2, RALYL, MTUS2, KCNMB2, LRMDA, LMBRD2, NUAK2, CIITA, SPRED2, MAML2, NPFFR1, PARD3, RGS3, CASR, TRMT10C,
SLC7A2, PTPRD, FAM151A, TAFA1, PCNP, TRAF5, IQGAP2, NMNAT2, DNAH17, CA10, YJU2B, ITPR2, IGF1R, HDAC4, IL26, SEMA3C, P2RY2, GOSR2, CADPS, VTI1A, RUNX1, ZNF804B, C9orf43, UBR3, CSMD1,
RIMBP2, DNAH14, SRRM4, AGBL1, PAK5, SYN3, RASGRF2, OCA2, WWOX, NBEA, ALKBH8, VPS13D, AKAP7, ROBO2, FARS2, LRGUK, PLXDC2, COL24A1, SKAP1, CDH4, CACNA1A, RBPJ, FAT3, MYCBP2, NPAS2,
DENND1A, MAN2A1, FOXP1, PLCXD3, CDH8, NUP210L, LINC00320, STAB1, FMN2, TAF1C, ERC2, OTOF, COL22A1, RSPO2, ZER1, NR4A3, NLRP14, EML6, EXOC2, XPO7, MIGA2, MRPS28, UBAP2L, EIF4E3, ZFHX4,
USP6NL, CALN1, DNAAF1, ANTXR1, OTOL1, SEMA5A, CDKAL1, TRIQK, FHIT, ROR1, WFDC8, DNAH1, KSR2, CDH13, TRIM71, ANXA5, GALNTL6, SHISA9, SEMA5B, APP, BTBD8, SVEP1, RCOR3, CLSTN2, CELF4,
TMC1, RORA, ITGB2, NUBPL, SPOCK1, GIMAP6, EHD4, MYO7A, DNER, CRIM1, ALK, BMPR1B, NBAS, SPTLC3, ZMAT4, GIMAP4, LHFPL6, MAGI1, DSCAM, CHN2, NKAIN2, NUBP2, CCSER1, SLC39A11, FRMD4A,
RAB31, PATJ, CARMIL1, STX11, MACROD2, TTC29, DAB1, ACSS3, RPTOR, TRPM1, TTC7A, GNAO1, CNTN5, BMP5, GALNT17, ARAP2, DCHS2, HIVEP3, CRYM, MROH2B, MSH4, ABI3BP, TMEM117, CLCA4, HEG1,
KYNU, MMP16, ATF6, EPPIN-WFDC6, DELEC1, GIMAP7, THSD4, ACAN, SH3BGR, PKD1L2, NECTIN1, TEKT5, FAR2, SSBP3, NALF1, LOC100287010, DISC1, THSD7A, TJP1, TIAM1, CERS6, ATXN1, AGBL4, ADGRF2P, AIG1,
GNAZ, BFSP2, GMDS, PDE4C, SEL1L3, LRRC4C, CCDC80, KALRN, RXFP1, CRACD, KIF26B, ASTN2, CACNA2D3, FTO, DLG2, PTPRM, TUBD1, GRK3, LAPTM5, NTNG1, UBR7, LTBP1, GLRX, VMP1, RPS3,
UNC5C, SPTSSB, RCL1, NAALADL2, GTF2IRD1, CRTAP, OPCML, MEIOB, KCNIP4, RPAP2, HTR7, PTPRT, HSDL2, NISCH, KCNA5, LOC100507391, SOX5, NFATC1, KIF17, RGS20, FBXL2, DARS1, WIPF1, FAHD1, CTNNA2,
ALAD, TMPRSS11D, MAST4, PARP9, CDH22, RBMS3, PLCB4, PRKCA, KPNA1, WFDC9, PSD3, COL13A1, FBXO31, UST, CYP26B1, CD34, PLPP4, FAM107B, MALRD1, STAC, CCDC88A, CSRNP3, LINC00469, SEMA3G, ADAMTS9,
APOL4, KDM4D, AGAP1, LAMA2, KAT6A, ADSL, HK2, IDI2-AS1, RHOJ, SLC24A4, SCN8A, ARHGAP15, KLHL41, MRPL52, PLS1, SYNPR, PITPNC1, FNDC7, AMPD3, TMEM63B, C6, FBXO7, PAQR5, LOC100507560, PID1,
CDH12, NID1, NECAP1, KDM4C, CTLA4, LACTB, LECT2, FAM162A, MAL2, SPATA13, ZNF423, P4HA3, CNTNAP2, LOC100505718, ANO3, PRKG1, ALG10, IL23R, PROP1, NTNG2, AUTS2, CHRNA3, RIN3, ZDHHC7, SCLY,
ZBTB43, PEX5L, ANKRD44, ESRRG, RNF31, RYR3, CHRM5, ASPA, GDPD5, RGS13, LIPC, SLC38A9, CNGA3, CEACAM16, PDZD2, C12orf56, KIRREL1, NPAS3, CHST3, ABCC1, KCNQ5, RGS6, LOC100130357, LHFPL3, FOCAD,
CRPPA, ODAD2, GPC6, SULT1E1, ATP8B4, ZCCHC14, SLC25A13, EFL1, GALNT18

Link: http://jjwanglab.org/gwasdb/gwasdb2/gwasdb2/go_trait/HP:0006721
